PAN3-AS1
Homo sapiens, miEAA, NPInter mature

microRNAs (17):
hsa-miR-106a-3p, hsa-miR-106b-3p, hsa-miR-1197, hsa-miR-1271-3p, hsa-miR-142-3p, hsa-miR-151a-3p, hsa-miR-208a-3p, hsa-miR-208b-3p, hsa-miR-20b-3p, hsa-miR-21-3p, hsa-miR-299-3p, hsa-miR-499a-3p, hsa-miR-519d-3p, hsa-miR-526b-3p, hsa-miR-758-3p, hsa-miR-93-3p, hsa-miR-96-5p
